Organism: Homo sapiens
Source: TFLink, small- and large-scale evidence (part 5 of 5)

Targets, continued:
TRMU, KCNG3, MOV10, DEAF1, ZSCAN31, HOXC4, AP2M1, ORAI2, NHERF1, SCML4, WASF3, SLIT2, PRR27, LRRC32, KDM4A, RBM26, CBX2, SNX9, CLEC12B, DTNB, TUBD1, C3orf70, LAYN, HARS1, NRXN3,
CNR2, OR10D3, NXT1, SRSF5, CRISP3, C5orf52, MRPL18, RGPD8, ST6GAL1, AP5B1, EXOC1L, RSPH4A, LSM12, DAGLA, TEX44, SP3, GTF2H1, BRI3, TMEM59, PSMG1, HEG1, ZC3H7A, PSPH, SH3RF2, GM2A,
HSPA1B, PPM1E, KIRREL2, GTSF1, DHX35, HFM1, MED8, PDCD6IP, HENMT1, PTRH2, CEP192, CYTH2, TOR3A, JAKMIP2, TK2, TMEM247, C5orf22, STX2, ZNF569, HEATR3, OPN5, FAM149B1, EZH2, ZNF792, CLEC1B,
ZNF34, UACA, INTS9, FRMPD1, SLC41A1, TTYH2, CFAP68, CLTA, KIFBP, TARS3, SLAIN2, HAUS4, ABCG2, PITRM1, LRP3, ZNF280B, STUM, TIMM21, CPNE4, CDK2, EIF4B, CEMIP, TMEM70, ACVR1, OAZ1,
GRPEL1, PCNX1, SELL, JTB, INSM2, CPNE3, RUFY4, DHFR2, ADH6, COX19, PRX, FERMT3, MATCAP2, CRISP2, HELQ, DUSP8, ZNF112, KDM6A, SERPINB10, MRTFA, ZC3H13, PCNA, STMN1, PHLDB3, CCL16,
BMP7, PAN3, COL6A5, ZNF461, GOT2, GNA11, JPT2, PLCB1, ZBTB48, MFAP3L, DECR1, KLHL8, NOG, NIPBL, STX17, CRLF3, VPS72, HHIP, NRROS, SETDB1, PAXX, ANO4, UBE2G2, RHOXF1, SIGLEC10,
C3orf38, VASN, GRN, ZNF256, CAPG, DHX33, ZNF530, MAGIX, NCAM1, SRR, MCM4, RAB9B, ZNF430, NMI, PIGB, ELSPBP1, PHOSPHO1, MIA2, ENY2, OR5B21, CFAP92, NFATC2, ZNF385C, SLC35G6, HMCN2,
SERPINA3, SAYSD1, ARMCX1, AFTPH, ADCY10, CHMP4A, NOL9, TPP1, NLGN4X, SIPA1L1, RIMS1, RALA, PGR, CTXN1, CAMKV, SUMO1, EXOC3L2, ASPH, ADGRA3, CARM1, OSBPL7, SAP18, AIMP2, ODR4, CMA1,
QPCT, CDK6, AGBL4, CDA, GVQW3, ZSCAN32, HSF4, BCL3, GALR1, RPUSD3, PLA1A, ECI2, ANKRD13A, AAR2, IL17RD, RNF125, IK, SEMA6B, CP, CAMKK1, CCNT1, XIAP, TMEM52, HMCN1, CEND1,
CIAO3, OLIG3, KIF26A, DXO, FAIM2, PPP1R13L, PALLD, POMGNT1, FCRL2, KIZ, FIGLA, PTGR1, ALKBH4, ATP6V1G1, DYTN, REPS2, CCNB1, NDUFAF3, RAB17, RPUSD4, KDELR1, STIMATE-MUSTN1, GAS1, RIIAD1, NPTXR,
RPL14, MAP10, HIP1, TRAJ3, MAPK10, ZCWPW1, GHDC, CCM2, TMEM140, BRME1, KEL, NDUFB10, PTGIS, GPN3, DQX1, ADCYAP1R1, MAB21L2, APBA1, MEMO1, WDR45B, AIP, PSMB4, UBQLN1, CXCR3, SHOC2,
ADM, ICAM4, PPFIBP1, EPGN, PMFBP1, PRUNE2, BPY2, SPATA17, ANO2, MDH2, LAIR1, LRRC8D, MACIR, NBPF14, ALDOC, DNA2, VLDLR, FABP2, MPPED2, EEF1E1, CCDC169, PSME3, MYO1F, KLHL29, CALCA,
LRRCC1, XPO5, HTD2, GRAMD4, SNAI2, B3GNT3, TMEM163, PLD4, IL20, IGLV3-9, TBX19, FGF23, ANKRD46, TOP2A, BTBD19, PIPOX, CDH4, ZNF492, LIMCH1, ASB7, RAB35, PCF11, SLC16A10, SLCO2B1, ESRRA,
NSD3, FBLN5, PLEKHM3, KDELR2, UGDH, ABCC1, ANXA11, TCHHL1, SORL1, LRFN5, CCL25, PTGFRN, AGO3, ERBB3, KIT, ANO1, ZNF383, GORASP2, RBM12, ITFG1, ARMC7, GMPR2, GCSH, DKKL1, BLVRA,
BAAT, CHST2, ASCL5, RAMP3, ANP32A, KIR2DL4, ZNF25, WASF2, ZSWIM3, MANEAL, GDF9, DGAT2L6, ACMSD, IL10, N4BP2L1, LYZL2, EMC2, HEY2, SFTA3, BLOC1S5-TXNDC5, CACNA1G, RNF212, PPP3CC, TRABD, WIPI1,
SUCNR1, KCNT2, CTCFL, DET1, CEP70, PMS1, DPPA5, NUP35, CORO1B, DBNDD2, CYP2C19, PCYOX1, RAG2, LRGUK, ASH1L, PLEKHM1, CPLX2, CEP20, WHAMM, MBD6, SACM1L, RILPL2, AMFR, POGLUT1, CAP1,
TRIP10, CHN1, NKX2-6, STAR, TMEM184B, CYP2R1, FHOD3, ZNF398, ANTXRL, UNC5C, POLDIP3, MDN1, CD44, COQ10A, IGSF11, ZNF546, RSBN1L, ZNF79, MED15, LRRC47, RAB8A, PTPRA, TRAV6, FAM193B, NECTIN2,
OGFOD1, CLDN25, TOX, HASPIN, PLPPR2, C2, GALNT10, PHETA2, PAIP1, MRAP2, TMEM176A, PBX1, ATXN2L, GPHN, PDE11A, ELL, ESCO1, RBM28, PRSS56, KIAA0930, TRDV2, ZBTB20, COX5A, MGAT5, DNAJB14,
INAFM1, CAMK1G, TYSND1, BMPR1A, EML1, TBC1D14, KALRN, ZNF714, LRRC43, LZTS1, RPS12, SERPINB13, CNTROB, BBS7, LCE3A, NEUROD6, MIEN1, PGRMC2, TBX18, ADAM29, KCNJ2, PPP2R2B, WDR38, MSI2, KIF25,
ZNF772, ZFYVE26, SOCS2, LINS1, RRP36, TMEM245, DOK6, ANKRD13D, KHDC3L, SMAD2, TRIM4, KLC1, SLAIN1, ABCD2, DCN, GNAI1, SLAMF6, WDR17, WWC2, PERM1, DCUN1D2, TRIOBP, LVRN, RAD51C, SNRPD2,
ANAPC15, PTPN1, SLC16A9, SPATA18, CELF4, TRAV14DV4, DMRTA2, SMIM14, TDRD9, FSD1L, BLOC1S3, EVI5, INTS8, SNRK, VWC2L, CCBE1, ADAMDEC1, MSRB2, PPIP5K2, ZNF117, PLSCR3, SMARCC2, TNFRSF10D, ZNF419, FCRL6,
RNF138, IFITM2, PABPC4, TMPRSS11D, UNCX, STT3B, MEIS2, VMAC, UBE2K, ATIC, FAM167A, TRGV10, ZW10, BCL2L12, PPME1, CDC14A, RBM33, RSPRY1, MYO9B, NSMAF, RBSN, VCAN, DERPC, KIAA1958, SOBP,
ASB8, TMEM167B, EXPH5, NUDT19, GATA2, MFSD2B, TIA1, PGF, RNF208, FAM81B, ATP6V1C1, PDZD8, PRR13, ATOX1, VWDE, SV2B, IL17A, DGKB, MTHFD2L, CRB3, EIF4EBP1, NFYA, METTL25B, LIFR, SOS2,
DNAAF6, DOCK2, LMO7, ITGA5, CRIM1, NYAP1, DNAJA2, FASTKD3, COMMD1, ENAM, SNRPA1, ZHX1-C8orf76, SERPINE1, EBF2, RUVBL2, PLB1, C9orf152, ABTB3, LDB2, MAN2C1, LIN7B, TRMT5, UCKL1, HECTD2, AURKA,
TFAM, C11orf40, SYNGR4, VPS13A, STK38, GNA13, KDM3A, FSTL4, SUSD2, PRSS22, ZNF300, CTPS1, MTHFD1L, TNFSF4, NXPE3, UNC13B, MEST, POLR3K, SFRP4, FBN3, LRATD1, ZBTB18, ZP3, MAPK14, KRT10,
UNC13A, KIF21B, CEP250, PROSER3, SMIM24, MTHFR, PIERCE1, KMT2D, SP100, LYPD6, IFI30, BCL7B, HJV, C17orf75, FMNL3, AVPR1B, PUF60, HOXD1, VWA5A, LMO2, CAT, SLC16A4, UBE2F-SCLY, TRPC3, UBQLN2,
C1D, CEBPE, KLHL35, LRRN2, BCDIN3D, SKP2, PBRM1, BCL2L11, OAZ2, CYP3A43, C1orf105, DCTD, APOL6, TLR4, LY6L, AVPI1, TAF1D, TES, LTA, STARD6, PLOD3, FOXA1, LHFPL2, MTPAP, RGS17,
CZIB, CPNE7, BPNT2, THEM6, CPQ, S1PR5, IL17RE, ENPP7, SNX2, ITGB5, ACVR2B, CIB4, SPRED2, SPAG4, TRMT10A, OR1L4, PEX13, TTLL5, ETFRF1, CERS1, WDHD1, MARK2, PSAT1, TRIM22, WDR73,
SPSB2, PFKP, NDUFB1, STAC, ARHGEF3, SELENOO, DCANP1, TYW2, ZNF638, EPN1, MRPS18B, SIRAL2, PIGC, ERCC1, MRPL54, CMTM8, SLC67A1, NLRC5, RPS17, NDN, ITPRIP, XIRP1, NKAIN2, FOLR3, SP140L,
NRXN1, C1QL3, SPEF2, VAMP8, XKR7, MYO1E, TMEM62, ZNF716, TSNAX, CDY2A, ZNF57, LPCAT3, PCDH11X, CCR1, FAM171A1, ZNF593, YDJC, SMOX, ANXA2R, SIGLEC15, SRD5A3, TTC24, CXCL16, ATP6V0A2, HEATR5A,
TTN, BCL11A, TUBB4B, PPT2, ARHGAP9, NIT1, CORIN, DHH, PABPC1, FAM174B, PDE3A, SNAI1, MT-CO2, HUNK, MEGF11, ZBTB45, C1QTNF8, SIGLECL1, HAAO, POLR2C, SDCBP2, PTPRZ1, ALDH3A2, TEX15, GDAP1,
FOXB1, RASGEF1C, POLR1B, RABEP1, NIPSNAP3A, SIX1, AVPR2, TSSK1B, TIGD3, MCRIP2, OGA, MAP3K20, ARPC2, NHERF4, ITM2A, TFF1, OR10T2, SLC25A3, IL13RA1, FASTKD4, PNPLA8, TRAV40, CHST15, ZMYM1, BRINP1,
FAM13B, FRMD5, PCBD2, TMEM238, MYD88, EIF2D, NSMCE1, ZMYND15, CKAP4, NRK, RYR2, SEMA4A, SLC60A2, PPP1R8, MAP4, ARL6, C2CD4C, ACAN, ATP2B2, SLPI, CMTM5, XRCC6, CYYR1, CRYZL1, NRXN2,
NCF2, ACTR6, CCHCR1, SLC26A4, THTPA, MLLT11, STXBP5, UQCC2, ZNF439, NXF5, LEMD1, CCDC71L, RNLS, DPP6, VPS36, MMUT, NAALADL2, TBC1D19, CHCHD7, NRARP, ABCB8, WBP1, C1orf87, DNAJC19, BLMH,
OSGEP, IRAK2, ZNF253, GSTO1, GEMIN8, PPP1R36, PIGF, GRP, ALDH3B1, PEF1, ADH7, RAB23, LAPTM4B, AQP3, GNPTAB, C1orf185, MYEOV, TPO, ADAMTS8, PHF13, C4orf51, DUSP2, ZNF76, IRAK4, PPCDC,
MARS2, PRELID3B, DNLZ, HRH1, CLUL1, OTOS, WNT5A, LRRC45, SLBP, LIPE, SYNE4, H2BC17, SP8, ALG10B, TBX15, FOXO4, DDX4, ST8SIA6, NPAS2, POLE2, ZNF440, TRAV30, SOX6, IGHA1, SCAND1,
ZACN, TAMM41, PLCG1, CCDC88B, RPL36, KIF9, ATXN7L2, ADH1B, IGKV6D-41, EBF4, CFAP46, TMEM253, SLC7A8, FIBCD1, EZH1, SLC5A1, ZNF415, RB1CC1, CBFA2T3, NHERF2, FASTKD1, UBE2W, HOXA2, UNKL, DNAJB9,
PLEKHG4, RGS2, TUBB8, IFT27, KRT10-AS1, PTGES2, FRAT2, RPLP2, GIMAP1-GIMAP5, FAM178B, SHLD3, BEND4, USP14, P2RX3, KLHL20, AGR2, ARPC4, DAOA, LTV1, DENND1C, GAL3ST4, CALHM6, DCBLD2, ADAMTS19, LRP5,
MTX2, SPATA2, MROH6, DGKA, ARL10, DMRTA1, ITPRID2, STK17B, PPP2R3A, FAAH2, ZNF287, ISL1, TMED2, SEC14L4, DLL4, ADAMTSL1, PHF24, SLC24A4, CNOT8, ZNF397, ABTB2, CCR10, NGDN, KCNS3, SLC4A4,
EN2, SFI1, RILP, ANXA1, SLC22A4, FHIP2A, TRAV7, SPAG8, KCNH2, SLC14A2, SDHAF3, TBX3, SHD, RPS27, NUTF2, ALLC, RHCG, DPH5, FKBP1A, COX7A1, TMEM91, SLC6A20, SYNJ2BP, WDR27, CCNL2,
STRIP2, ZNF91, LSM8, TDG, C1orf35, HAPSTR1, OR51A2, SAAL1, KAT2B, GNB1L, ELOC, ZNF732, DPY30, TRAJ4, RCCD1, SERTM2, MMACHC, PYHIN1, PIK3R6, PDZD2, SRP9, TMEM160, TMEM161B, TERB1, SLC25A24,
C8orf34, SYT3, PELI1, AHDC1, CLASP2, FUBP1, SLC6A4, CCNT2, RAP1GDS1, CHRNA7, SCUBE2, SNRNP25, CD19, B4GALT7, ZC3H10, TADA3, TEX48, COG6, NUP188, TFG, CARMIL3, SEPTIN7, POMGNT2, EDIL3, SOX18,
RASGRF1, PCED1A, CALN1, ERI2, PPP1R16A, HSD17B14, FAM135B, NPM2, CHRM3, EEF1A1, RHBDL3, QTGAL, NOTCH4, PFDN1, PRR19, OR52D1, MAST4, USP32, PIGO, HMGN1, TMEM131, FFAR4, ST6GALNAC1, KLF12, IL6,
XPR1, STBD1, NDUFB2, CUL3, GTF3C2, RCN1, GMFG, MYO9A, KMT2E, KLHL41, CANX, SLIT3, MINPP1, SQLE, COX16, COL9A2, KLRC2, GSDMB, HYLS1, SNX31, QRFPR, EVI2B, TAF9B, PSCA, TPCN1,
ZNF583, SLC35E2A, PSMB1, DPEP2, TRAJ43, CHAD, PLEKHF2, TXNRD3, PACRG, RDH11, SENP1, INTS6, MLH3, CSAD, CFAP210, BBS2, ZNF527, CSE1L, RGS18, CIMIP4, MCMBP, UBE2D1, CD200R1, CACFD1, NCOA3,
FGFR2, IFNA2, NCOA6, B4GALT6, C1QL1, HERPUD1, CDK7, SPIDR, PRRC2B, PLAT, NR1D2, METTL6, ZNF777, MPG, KANK1, CCDC157, COL9A1, LIPF, ITM2B, LRWD1, ZNF329, CILK1, IGBP1, CARS1, IGHE,
UCP2, VPS37A, DNAJC18, P2RY1, IL2RB, PTH2R, CLDND2, SNRPD3, ZNF574, UBE2V1, USF2, TNN, WIPF2, PPP1R35, SCG2, SSUH2, ZNF563, TGS1, POLR3C, ZCRB1, SLC24A1, TTC3, ERMARD, RPP21, TFF2,
DNMBP, ZDHHC12, CNPY1, AHSA2P, CR2, MYH6, TRIM8, EIF3G, MSANTD3, TMEM150A, AFMID, ART3, MPPED1, MS4A7, CATIP, LHPP, BNIP2, CNGA1, MYO18A, ARV1, HDGFL3, SIX6, REXO2, SDF2L1, PGM3,
MIR1915HG, NME7, NUDT14, GGCX, ZNF281, OSER1, MGAT2, SMIM9, LEF1, USE1, SPATA24, YBX2, SH3RF1, ATP13A3, COA6, CDC42EP2, FSAF1, ERRFI1, FAHD1, SOX17, TMC5, CRIPAK, PIF1, ADRA1B, KCTD19,
RUNX1T1, MUC5B, VIM, ZNF664, DNAAF8, FYN, SASS6, PURG, CALU, PCBP4, TTK, CCDC106, KAT7, MAP3K14, UBAP1, CUEDC2, ELOB, RFC3, POLD2, DPH2, STRA8, ANKRD29, WASHC5, LAMA5, ACSL5,
GINS1, POGK, GGA2, MROH5, PKIB, CNTN3, SCML1, ZNF507, MYO1C, RAB9A, BLACE, GADD45A, EEF2K, FGF2, TXNDC17, PRAME, CAPS, ADAMTS17, MIF4GD, TSPY10, ZNF679, HMBS, ANO5, CENPK, TNS2,
TXNDC15, SPC25, CFLAR, IKZF1, ANKRD18A, PTGR3, TACO1, CFAP91, PRKAG3, KRT6C, EPHB2, LIG3, IER5, TTC38, NRCAM, MRPL32, CDK18, SPATA12, FCHSD2, JAKMIP1, KIDINS220, PGLS, EGFR, TNS1, RAMP1,
RNASE4, DRC10, NRP2, RIMS3, DIDO1, DNAJC2, EOLA1, MAPK8IP3, GOLM1, BCAS4, RBM12B, STRADB, ZFP36L2, PDHA1, TNNI1, NAA80, MORF4L2, ARHGAP45, NKX6-3, PRKG2, SPMIP4, VSTM2B, LRRD1, CXCR2, RWDD1,
CORO7, FRA10AC1, DRC7, SERPINB1, SOCS1, APPL2, TMEM271, NIPSNAP3B, CHST13, ABCC11, RIOX1, DLX1, PTPA, ZNF12, RUSC2, FOXJ2, PHC2, STX3, TBC1D7, AP1S1, VASH2, SOD2, CCNG1, ATP8B2, CCDC86,
FRYL, AZIN2, CPED1, ADGRA2, SNIP1, MIB2, CHMP2B, FAAH, IFIH1, TOX2, E2F7, SPIN2A, TSLIG3B, RPL3, KBTBD7, CRISPLD2, LIN54, UTP14C, ISM1, RASSF10, INS, CCDC68, SLC48A1, RHOH, C2CD2L,
ZIK1, STON1, SLC35F6, GPR26, MTERF4, ADAM17, ADH1C, PTK2, GJB3, TEAD2, ING4, USP36, CARD19, TMEM186, MANSC1, CEP112, TRAJ25, HTR3B, PGAP3, KRTAP10-1, S100A14, AMT, CENPP, C1orf122, SI,
DZIP1L, RCSD1, DNAL4, ZNF257, FGFRL1, FILIP1, PRCD, BORCS8, TLR9, NBPF19, SSBP1, CCDC158, CEP78, CDK2AP1, THBS4, RAB27B, QSOX2, SIGLEC1, MTF1, MSLN, LAMTOR1, ZNF92, PSMD5, SHROOM3, DMD,
CALM2, FAM47C, FAIM, CPNE8, CYLD, KRTAP12-1, CAPN15, ELP3, LIX1, UNC13D, NUAK2, P3H3, RASA3, KIF2B, NEO1, MUC1, ANKDD1A, GRIK3, ZBED10P, FEM1B, ADD2, NEK7, PIGG, TRERF1, EGR2,
SPATC1L, PRRG1, SMIM15, MRPL55, USP18, HDAC1, MACROH2A2, FOSL1, NUDT16L1, C19orf47, ZNF625, CXCL3, ZNF782, BPGM, NOCT, CRYBG3, MEX3B, ADAMTSL4, GRM4, H1-5, MTMR3, SEPTIN3, MTCL2, SLC25A39, FAM217B,
OLR1, CDC6, MOSPD3, PRPF40A, IGHV1-2, DDR1, KIAA0232, LSM3, ACOXL, ITGA9, IQCK, KANSL3, ATPSCKMT, MAP3K9, SOAT1, ANAPC11, MCCC2, SPCS1, SHB, ARHGAP36, UBR3, RRP12, IL24, SALL1, ZNF536,
GALNT11, RO60, TTC13, GIT1, C9orf153, NUDT5, TRDJ2, BCL9, DNAJA3, RBM15, TBX4, DNAJC11, MMAA, TOPBP1, CNIH4, EPHA6, LBHD1, USP6, FHIT, EDARADD, TBPL2, GPR17, UPF2, NAA10, SF3A1,
ODAD4, CYP4F12, HNRNPR, BUD13, NRDC, PLS1, CR1L, G6PC3, PAPOLA, MGLL, TRGV2, TAF13, VEGFC, IPO5, GRIPAP1, MRPS9, ROS1, TBC1D15, RNF43, SLC38A12, SMIM35, ZNF576, MYLK, MYO1B, GPR180,
IGKC, FBXL19, P2RY12, ATP6V1A, COPS3, KIF22, HAPLN2, USP30, RRS1, PEG3, LYST, MCEMP1, SERPINB6, TRIM23, TAF5, EFHC2, PRADC1, HELLS, TIGD5, NEU1, AEBP2, GZF1, RIC8A, ANKAR, VWA7,
IFI35, SEPTIN9, NPY5R, NKD2, CAMK1D, TBX5, ADGRL3, HTR1A, TUBA1B, MTMR14, RASGRP4, NCOA2, QPCTL, SNRNP70, ANKRD50, SNAP29, CA7, VPS13D, E2F1, P2RX6, LONRF2, IGSF22, ZNF564, KCTD9, RGS9BP,
MED30, CD34, SP9, RAPGEF6, PRKCH, ZNF639, STK33, SWAP70, SLC19A2, ERO1A, AP1S3, SNAP23, ZCCHC14, IZUMO2, CLMB, TMEM68, FGFR3, RAB6C, MLKL, CIROP, ANKMY1, IQCF2, EIF1, SLC7A2, TPP2,
CD320, CDKL3, RBP4, IFT56, ZBTB25, UGT1A5, DHX30, PDHA2, COPS8, ARHGEF35, UBE2J1, MAVS, MEGF9, PARP3, SEC63, TMEM184C, RAI1, NLE1, PTCD3, MSMP, MTRF1L, APCDD1, DAZAP1, SYVN1, OR2V1,
ZCCHC8, ADGRF4, MICALL1, CKS1B, ANGEL2, GRB14, ADHFE1, GFUS, DRC12, MKRN2, ROR1, DDX28, BOD1L1, NLRX1, COL19A1, GPSM2, COL8A1, GLB1L2, TMPRSS15, STK38L, SH3BGRL2, PRR29, UROS, GALNT5, STAP1,
PTPRB, NXNL2, TDP1, ICAM1, ENTPD7, RBCK1, HAND1, TCP10L, SEC24C, CBL, ZNF737, SLC27A2, NBPF15, IGLL1, RNF2, DDX3X, MDH1B, KCNJ1, CDCA7, TAF7L, UBR5, LTBP4, TMEM187, SLC6A13, USF1,
TACR2, SIAE, TPMT, ETS1, TRAPPC5, GPRIN1, TLR2, SNAP91, SNCB, ZNF320, MLANA, MRPL53, PROK2, TMEM150C, BRCA2, C1orf162, FAM53B, IMPDH1, RHBDD1, HK2, C10orf105, CHUK, ZFP37, TFB2M, WNT1,
SMO, TMT1B, TMEM126A, RB1, TMPO, MED9, DACT2, SESN1, NPW, CAPN12, ESR2, ATP6V0D1, GPHRA, HMGCS1, DYRK1A, TTC7A, MPRIP, CNKSR2, DRAXIN, MAP1LC3A, TRAV8-2, SFTPC, VEZF1, CLIP2, UBA2,
BCAS2, TPM2, KCNK3, RPP38, CHIC2, ZNF66, CCDC150, KAT2A, FXR1, RAB5IF, AK2, LURAP1L, SLC38A2, ALG13, DHPS, RRM2, TRPV5, FAM9C, RPS18, MAMSTR, CCL2, CYB5D1, SNW1, PHC1, LARGE1,
APC, EBF3, SMIM8, CLDN6, GRM7, TRPC4, DND1, GDI1, TAS1R1, ICMT, RNASE7, CD300H, NIBAN3, ADGRG3, NTMT2, PPP1CB, RAB5A, ATRIP, NHP2, VPS8, CHMP1B, CYP20A1, MAP3K5, TMEM259, WDR64,
NAB1, ADGRB1, PJA1, RSF1, CALHM2, VAPA, IPO8, GPR15LG, TNFRSF10C, PXDC1, PTPN4, JAKMIP3, GPR35, PCGF2, DVL1, CLASRP, PIH1D1, SCN2A, CPVL, RASSF2, CCDC78, SIPA1L3, RGS3, RAB13, TBC1D8B,
CALCR, ZNF219, DEPDC1B, SETD1A, HIF1AN, RPL27A, WWC3, TSEN34, MUC13, MRPL15, EP300, GAS2L1, BAHCC1, PARPBP, GPT, RIPK4, EIF3A, LCE4A, CNOT12, GULP1, RAB3IL1, LRTM2, ERC1, KLF4, VPS45,
STYK1, THNSL2, TANC1, BIN1, CREBRF, BEND3, KCNAB1, LONRF3, H1-0, ANKRD40, PLSCR4, CFAP36, PRR16, SRGAP1, UTP3, TMEM121, INPP1, BCORL1, TTC22, ARFGEF3, ITLN1, SIVA1, FSHB, CACNA1E, DERL3,
UBE2G1, RBFOX2, OGN, MAGEB2, MAPK4, TCF21, SRSF11, TRAV25, PLOD1, SUMF1, COX10, PLXNB1, PUM1, TUBE1, USP15, HDAC9, CHD5, IGF1, SELENOS, ANKDD1B, PFN3, TPD52, LRRTM3, SYCP2L, CFTR,
CCDC81, RABGEF1, CAPN7, HAPLN4, RNF216, ID3, MS4A8, GDAP1L1, HBD, RER1, CTNNB1, CLEC9A, PHRF1, MTLN, H2BC21, TUSC3, MOGAT1, ANGPT2, CDC123, PLAU, VDAC2, RBM4, PKDCC, ZNF670, GLMP,
SLC22A31, DZANK1, KCNQ2, GDPD4, ZNF609, FGF13, ANKRD9, RGSL1, SLC1A1, KRTAP10-5, HSBP1, FREM1, HDAC2, FOXA3, SPRYD3, ATP6V1C2, TBC1D20, TRIP13, NCK1, EEF1AKMT4-ECE2, TM7SF3, PNP, FIS1, RSPH3, TMEM45A,
IKZF2, TBL1XR1, NET1, DNPEP, LRRK2, ZNF781, PCSK2, PDPK1, MUC21, PLEKHG4B, FEZ1, PCDHGA1, HCK, LRRC8A, CBX3, ATP5IF1, CCSER2, TTC12, SYTL3, MYEF2, PADI1, SAP130, CIAO1, ZBTB39, ACTL10,
TMEM147, MFSD11, PIGZ, SEMA4D, OCSTAMP, PSMD4, TRAF3IP2, ABHD17A, FKRP, TOX4, LDLRAD4, SLC5A9, LIN37, ARHGEF10L, BPNT1, CA14, GPR161, HTATIP2, GLO1, FGF9, GPC3, TMEM132A, RNF169, PHF21A, ZNF610,
GJA1, CDC26, TMEM63C, MANEA, PHACTR4, SH2D4B, INO80B-WBP1, MARCHF2, PJA2, ABCG4, OLFML2A, TEDC2, COL18A1, ITGB3BP, COL11A2, GSK3A, ZNF460, H2AC25, NKIRAS2, RNFT2, FKBP9, GZMK, DEFA3, CIDEA, PNPO,
OTUD6B, PYM1, HSPA2, LACC1, AGBL5, NECTIN1, RWDD2A, SCGN, IGLV1-47, ATP12A, CHURC1, NHEJ1, EMC9, IGDCC4, CYFIP2, CYP2J2, CRISPLD1, GUCD1, DIRAS2, ZC3H3, ZNF543, ZNF706, BOD1L2, NLRC4, CEP44,
PUS3, AGGF1, USP43, FAM163B, ELMOD1, VTN, PDE12, CREB5, ESCO2, PABIR1, PTPN14, HYAL4, COX4I2, BATF, ZNF335, ANTXR2, LLGL1, PVALEF, ZNF598, PNPLA1, MOSPD2, MON1A, HSP90B1, CYB5D2, CEP295,
IGLV1-51, FOXQ1, CD109, NCSTN, CPA6, ARL14EP, TMEM63B, PLCB3, TSPYL2, CXorf58, PDE6D, DIPK1C, CWF19L2, IPO4, CEP15, CECR2, STAT3, NPIPB2, SSC5D, CFAP99, KLHDC3, POLA1, FAM3A, EPB41L5, CYTH3,
WASHC3, ATP11B, CASKIN1, HIGD2A, CDK20, CAMK2G, CATSPERD, ARHGAP24, CCN5, COIL, AFDN, LHFPL3, LPCAT1, NSRP1, API5, GATA1, SLC25A42, TAOK1, WNT3A, GRHPR, SPAAR, GRIP1, GRWD1, ASMT, RBBP5,
PHGDH, SSR3, FKBP7, WDR97, RXYLT1, GJD3, SNRPN, JAM3, FBXO27, GFI1, SNRNP27, APPL1, DCAF13, FGF20, PDXDC1, ZNF239, EXT2, PRSS42P, NT5C3A, MLEC, EN1, CTSF, PLCXD2, APCDD1L, PLEKHB1,
UCP1, VIRMA, PWWP3A, CSRP2, KATNIP, SIPA1, TBATA, KIAA1328, STARD4, PDCD10, RELCH, STARD10, H1-1, FBXO34, PTPN7, NELL2, PPARGC1A, SGPP1, HINT3, SH3BGRL, LPXN, CFDP1, EHHADH, TIPE1, GATA3,
KMT5A, NPR2, MASTL, UBL3, STK35, CCDC184, ZSWIM7, PI4K2B, FH, DIPK1B, SSU72, WNK4, LACTB, PLA2G7, FKBP11, DYNLRB2, SLC50A1, KIF19, IRAG2, TWIST1, RBM15B, MINDY1, MYBL1, PPP3R1, CACNA1B,
NALF2, CAMTA1, TMC4, FBXW2, RAC2, SERAC1, CIMAP3, CACNA1S, TMPRSS5, SOX14, TUBGCP5, ARHGAP11B, SMARCAL1, COG2, MVD, KDR, PPM1A, PPIL4, EIF4E2, HSF1, SETD5, CPEB2, CHL1, SPRED1, TMEM89,
SNRPB2, TTBK2, ZNF594, FDXR, LIMK2, AK5, LRRC38, KIAA1586, PDCD1LG2, DMKN, TMCO4, RTL10, ATP5MG, NDUFAB1, PHLDB1, PSMD12, ZNF496, NCCRP1, ZMAT3, ATP1B1, OSGIN1, S100A8, EXOG, PLCXD1, TRMT2B,
HYOU1, EXOC1, ZDHHC22, HS3ST4, KRIT1, KLF3, COL23A1, RGS6, MAP9, PIN4, RRP15, OGDH, STARD8, JAK2, MOSMO, FOXC1, NR2C2, ASTE1, ZNF621, BMP8B, GCSAML, SERTM1, UBB, CYRIB, SPTSSA,
POU2F3, SYNC, PTBP1, FCAMR, CYB561, FRMD6, RNF115, COQ8B, ATP6AP1, EMC6, GAB4, KSR1, SLC27A1, MRPS21, TMEM220, LHCGR, NEURL3, TCFL5, CDK11B, PPP1R7, ERG, HDIP1, TRAJ23, CA5B, NKX1-1,
CGN, TPTE2, IL1RAPL1, ATG12, DPM3, SPIRE1, N4BP1, P3H2, XRN1, CCT7, C1QB, FRS2, NINJ2, SLC39A3, CAV1, SLC22A13, SH2D3A, INSL4, ZNF85, XPO1, ERAP2, THAP10, KRTAP2-4, USP24, ZNF160,
TRIM5, CCRL2, FA2H, GASK1B, PSMC3, FBN1, FBXO43, SOX9, VASP, TLR1, KDM2A, BRK1, CEP162, FAXC, PRSS1, DNTTIP1, LIPG, CBR1, PAX9, CNIH1, ACBD5, FOXP2, SLC2A3, MBD3L1, ANKEF1,
RRM1, TMEM134, GUSB, RAB44, ERCC5, ASTN2, XPA, TXNDC12, SCHIP1, KCNMB4, ALOX5AP, IMP3, CAPN5, SMARCAD1, CCDC28B, LDHA, DEXI, MYCBP, RNF31, LHFPL7, AMBRA1, HPN, PLEKHA6, FRMD3, IL36B,
CD163, MAPKAPK3, GPRC5C, ZWINT, ANOS1, EGFL8, AIRIM, MPC2, AJUBA, HRH2, NR1H3, KRT79, ITSN1, PRXL2C, RIMS4, H2AC1, PRPF38A, ZNF195, WBP1L, CWH43, RIPOR2, STXBP6, ZNF684, USP7, SYTL1,
HELZ, HMGXB4, DPY19L2, ROPN1, ZFP42, AREG, SLC35F4, UNC5A, C3orf85, HOXD8, STK26, IRF2, SYP, TOR2A, RAB25, KCNIP3, BBS10, IQCF1, BTNL2, DCUN1D5, RASSF4, GLUL, MRPS35, ENC1, USF3,
TRAV36DV7, DYNLT3, SEC61B, PDCD7, BIRC2, ZNF140, BRCC3, RETNLB, EGLN3, SSTR1, NRN1, MKX, C8B, FBXO33, DUSP23, BEGAIN, CSH2, ARHGAP15, LITAF, CNOT1, UCHL1, TSC22D1, RPL10, CERS4, UPK1B,
SLC25A45, PI4KA, ACOT13, SEMA5B, CLNK, TSPAN19, RAB34, MIDEAS, C16orf95, MCMDC2, TAS2R39, FNDC3A, S100A3, SLC51A, TRIM45, GRIK5, RPL39L, CPA3, ASTL, USP27X, LCN10, ZNF646, NDFIP2, PDZK1IP1, RPS6KB1,
APOLD1, ATF6, CLP1, BHLHE41, CLTB, RNF145, KCNK2, MED20, ADAM28, WTAP, PXMP4, C19orf33, RBMS2, RSL1D1, CCDC50, CELSR3, ZNF480, POM121C, HNF4G, PCDHB14, SRP72, TRIB2, SNX22, BMPER, FANCF,
ATG4C, SHC2, CPSF4, EXO1, IFT88, KCTD15, ASS1, SMAP1, C10orf55, SYS1-DBNDD2, SYTL2, PNLIPRP3, CEP57L1, CDK4, MICOS10-NBL1, MTRNR2L4, SNN, ASCC2, PTPRM, SMIM38, UBA6, KCNK1, AKAP5, IL27RA, SOX13,
FFAR2, CREBZF, DHX15, RNF7, MFGE8, THAP3, SLC13A3, EPC2, PLAC9, CTSS, PEBP4, CCZ1B, WFDC10B, SGTA, COA8, SF3B2, FLCN, SFRP5, FAAP24, SHC4, HTR4, MDFIC, TEPSIN, ST3GAL1, CRYAB,
CASC3, VPS13B, SELP, NCOA7, DUS3L, CINP, FOXL3, SOD1, ZNF99, MORN4, THEM5, KLF11, FXN, TFB1M, LSM2, RPS8, DISP1, RABEP2, DSN1, ANKRD34B, REEP4, CYTH4, CD226, FEM1A, JPH3,
RUNDC3A, DOP1B, SEMA3A, CD248, PAFAH1B1, OAZ3, BARHL1, TIMP3, RBM27, TLL2, SLC40A1, DHDH, ZFAND5, G0S2, ERCC6L2, FZD3, CLU, TBCC, DOCK9, CD24, HS3ST5, RBMY1E, JAGN1, AGTPBP1, CFAP70,
BAZ1B, LYZ, PXMP2, SULT1A1, EMB, DPP10, NTMT1, DYNLT4, FANCM, PCNT, NDUFC2-KCTD14, PSMC4, SYN1, PAGE2, TIPARP, SMIM11B, CNDP1, ENTPD5, SWSAP1, DTYMK, NUDT4B, JADE1, EPHX2, HPGD, TRAM1L1,
AGO1, CHI3L1, KANSL1, MED4, RNF220, DRC4, PPP2R5E, ARID5A, COX17, CHCHD4, DLK2, KCNA6, ADRA2B, KCNN3, TRIM40, NEU4, KBTBD6, BSPRY, S100A12, ITGB3, KCTD18, TUBGCP3, RASGEF1B, FAM168B, ERG28,
CD8A, GGT6, VAMP4, LRRK1, S1PR3, SUPT6H, ALOX12, MEX3D, ETAA1, TRPA1, MORC1, PHF19, UCHL3, PLIN4, TM4SF1, SLC6A12, SEC62, SCN8A, SACK1A, DCDC2B, PCNX3, FIRRM, TGFBR1, SERTAD2, BCL2L13,
FIP1L1, PFKM, TCEA3, STRN, GABRR3, KIAA1191, PHTF2, ACADL, PPP6R3, PRPF8, KIF18B, PCDHB7, TTC32, UBA7, IGLV2-8, CABP1, PLXNA4, PLA2G4A, EIF2A, TMEM98, RAB3D, ARL4C, SIRPG, RNF126, CLPSL1,
LYN, B3GALT2, PIP4K2C, GPRIN3, CHRNE, CSNK1G2, AMOTL2, NPLOC4, CILP, H3-7, MYRF, ARPP21, RASL10B, CRABP2, ZNF280D, TMEM86A, SPRY1, ABCA2, FAM170B, AP1M2, PYGM, CCDC97, PPP5C, TMCC2, HRH4,
APMAP, YPEL2, TCEAL1, MRPL3, IKBIP, GGN, TOMM5, TNPO1, RNF170, RAI14, MAPK11, ZBTB8A, AGFG1, RMDN2, TSNARE1, MAGEA9, PLEKHH2, PSPN, AP5M1, INSYN2A, LSP1, TBL1X, PSAP, PRKCZ, RTCB,
PRDX2, GNG14, ZNF566, ZNF212, B3GAT1, PTPRO, TRAP1, MCF2L2, ZNF30, DOK3, SULF2, DDA1, H1-3, TRAF6, HOXC5, KIF15, CAAP1, FAM13C, ZNF146, ODF2, ERV3-1, KLHL24, SNX15, FGF14, WDR25,
KRTAP12-3, DCAKD, CSTF2T, ACAT2, GCKR, PRSS27, VWC2, MYL12A, MCF2L, SEC61A1, ABCD4, RCC2, POLR1H, CEACAM16, PHF8, SLC22A8, THRB, MMGT1, MRPL58, RGPD3, EFNA4, TTC39C, HSPA5, FOXJ3, TSPOAP1,
SUSD1, ARHGAP21, LCN15, OBSCN, NPTX1, PROM1, TICAM2, MAGEB16, MT1G, ZFR2, PPP1R9A, DMRT1, GCN1, FRAS1, SLC4A2, PTPN6, PLSCR5, EFS, PRSS58, MLLT3, ZMAT2, METTL27, COL4A6, PARP16, TRAV20,
BAG1, NCKIPSD, MARF1, FANCB, BICRAL, SLC1A5, PSMD9, PDGFRL, CEACAM4, CD5L, SARDH, ZNF10, IPO9, CREM, AQP10, TXN2, ZNF143, EDN1, KLRC1, CIITA, TEX28, STC2, PRMT8, EED, BET1,
SLC25A53, ANO6, OOEP, MPIG6B, SAMD10, CTBP2, ZNHIT6, FAM228B, CKAP5, MED25, GPN1, PIK3R3, ARFIP1, RTL4, B3GAT3, TTC21A, MYL3, DCLRE1B, GRHL1, POTEH, UHRF2, ACAD10, MAPKBP1, ADGRF3, KCNJ10,
ST6GALNAC4, ZNF746, SPTBN1, LDHAL6B, GAPT, SYT4, TIMM10, AURKC, ODAPH, IMPDH2, ALX4, NUP155, MRPS6, ATP6V1G2-DDX39B, TAF8, SCRT2, SPO11, BMP2K, GPRIN2, PRPF6, LGI2, SLC38A11, SETD7, PEX11B, NPM1,
MORC3, TMEM97, C21orf91, NDRG3, LEP, TAS2R14, MAT1A, SOX30, GTF2H3, SGMS2, SHISA6, TENM2, EHBP1L1, LNPEP, N4BP3, CALR, ERP29, ADRA2C, GPAA1, CTAGE1, ROGDI, RNF144A, CYB561D1, GREB1, HDHD2,
ANO3, NEUROG1, DIO2, CPAP, THSD4, ETV5, SUCLA2, ETFBKMT, OR51B4, C11orf97, RET, BTC, ANXA9, SYAP1, TMSB4X, TYMP, VCL, CD6, DEDD2, HDAC7, SIGIRR, TMEM243, GDPD2, ZNF98, MECOM,
LRRC49, LYAR, DOK4, SPTBN5, DOLPP1, CD28, SLC52A2, CLDN4, TOP1MT, IGLV2-33, SH3KBP1, KIF21A, CNTN4, CBX6, GLMN, ARHGAP26, GTF2E2, CFAP221, LGALS8, IST1, TMEM88, FBXL8, TAF1, SLA, GPR108,
WDR41, TLNRD1, UTP11, ERICH6, MYLK4, USP12, TOE1, DNAJC5B, OIP5, AP3M2, EXOSC8, SLC30A10, TIMM8B, CTC1, KRTAP7-1, SYT16, RBBP7, MED26, UHMK1, FXR2, AP1M1, ANKRD53, SUCO, EP400P1, ZNF763,
RGS10, SMCO4, PAFAH1B2, POLG2, ANKH, ETNK2, LHFPL6, UFD1, ACTN2, TMEM69, MT-ND4L, GRID2IP, GNG4, SUPT20H, GREB1L, OVOL1, SEMA4C, METTL15, RAB5C, SMPD1, SLC25A28, PLIN1, CRYGS, NOTCH3, MRPS14,
YBX3, NANOS1, ZNF662, DUSP14, ZNF672, TCF19, PTRH1, SNRNP40, PIERCE2, DPY19L1, CS, MPV17, NSUN6, DMRT3, NETO2, ATP6V1B2, ARX, RARB, SLC32A1, SH3TC2, ZNF26, STK32A, LAMP3, INPP4B, MAP3K10,
EIF4G2, SPATA13, RNF10, SPATA7, COX8C, MYO10, ENTPD2, AARD, ATRAID, CREBL2, MT1A, BOC, CPE, UBE3D, HS3ST3A1, IFT22, BTG2, TNFRSF10A, RBPJ, ICOS, NUCLEOLIN, NDUFAF1, GFAP, EIF2B5, DPP3,
RNASEH1, PPM1D, CCDC194, ELP5, SOWAHA, ASAH2B, ZNF32, MEP1B, PARK7, ATG2B, MPDZ, SCAMP5, PKHD1L1, DST, MRPS26, RANBP3, HABP2, CHCT1, ZNF235, TMA7, PIWIL3, THNSL1, PPAN, POLR2M, THADA,
IRX3, IL5RA, GLI1, AP2A2, SRRM5, ITIH4, CDC40, ZBTB33, BBS4, ADRA1A, ZNF208, BLTP2, C13orf46, KLHL27, ZNF528, LRRC46, FLRT2, CPNE9, CPB1, TRAV17, ZBTB22, DNAJC28, SFXN4, CCT6A, PALM3,
TGFBRAP1, ZNF254, FGF10, GTF3C5, CFAP97, EEF2KMT, PPP4R1, IGLV3-19, CTNNA2, RERG, CENPW, COLEC12, TRAJ49, WDR74, INKA1, PRDM10, CLDND1, RNF157, ITPR1, TSFM, FXYD1, RBBP9, PDLIM1, CELF5, MTA1,
ACSL1, C2CD4A, SEC23IP, DSTN, CAMLG, STT3A, GLCE, COX7B2, PIK3R5, WDR72, NTAN1, ETFB, SYT8, USP35, PPA2, ZNF550, GLDN, RIPPLY2, FCRLB, LRRC40, TENT2, TSLIG1, MPC1, DYRK2, SULT2A1,
TCTN1, ASXL2, ERGIC3, FERRY3, KRTAP10-2, PRDX5, SLC26A2, DUSP22, POMZP3, ATP6V1E2, PTPN13, NSD1, CENPT, SPMIP2, COBLL1, ZNF404, ELAPOR2, ZBTB21, ENTPD4, PTCHD1, ITPRID1, UXS1, NR2C1, RESF1, EIF5A2,
ALDH3B2, SRSF10, SOS1, TMEM278, MTHFD2, SEPTIN8, ZNF205, ASPSCR1, ZNF503, CASP6, UGT2B11, TRAV12-1, AKAIN1

Transcription factor: TRIM28 (tripartite motif containing 28)
